Organism: Rattus norvegicus
Source: miEAA, GO Annotations indirect mature

microRNAs (1):
- rno-miR-21-5p

microRNA set: positive regulation of Schwann cell chemotaxis (GO:1904268)
